Organism: Mus musculus
Source: Rat Genome Database disease ontology annotations
Evidence codes: IAGP association of genotype and phenotype; ISO sequence orthology

Genes annotated directly (2):
- Evx2 (even-skipped homeobox 2): ISO from ClinVar PMID:25741868
- Hoxd13 (homeobox D13): IAGP PMID:11543619; ISO from OMIM; ISO PMID:12620993; 9 more | severity, ISO PMID:9207113

Disease: Synpolydactyly 1
Identifier: DOID:9005586
Synonyms: SDTY2; SPD1; SYNDACTYLY, TYPE II; SYNPOLYDACTYLY TYPE 1
Parent terms: is a synpolydactyly
